# ZSCAN5B (zinc finger and SCAN domain containing 5B)

Organism: Homo sapiens
Source: ChEA3 tissue library, circulatory
Content: genes co-expressed with the factor in samples of this tissue

Co-expressed genes (300):
AC005758.1, RP1-152L7.8, RP11-754I20.1, DUX4L28, RP11-427E4.1, ACTL7B, RP1-85D24.3, AC079753.5, CT45A10, RP11-9M16.3, AC024937.2, PROK1, ASS1P12, RP11-369K17.2, NR5A1, SCGB1A1, UBE2V2P3, RP11-713C19.1, CTD-2611O12.6, RP11-133N21.12, AC013444.1, RP11-427P5.3, S100A14, RP11-339F13.2, RP11-561N12.1,
RP11-342M1.7, RP13-644M16.1, AC013467.1, RP5-1003J2.4, SNX18P13, RP11-570J4.1, MMP20, DNAJC8P1, RP13-492C18.2, SPMAP2, PES1P1, RP11-20D14.4, SACK1B, CTA-246H3.11, TMEM89, GNG13, RP11-667M19.5, RP11-50D9.4, NMD3P1, TBC1D3P1, CES5A, KRT8P17, CTBP2P7, NSUN2, PLS1,
EBLN1, RP11-848P1.7, RP11-132A1.6, UBE2FP1, HMGB1P28, RPL39P36, RBM22P3, TAS2R2, FBXO41, P2RX2, CTD-2503O16.1, YBX1, RP11-974F13.1, RP11-96L14.8, RP11-599B13.9, RP3-406C18.2, AF001550.9, RPL35AP26, TMEM14DP, AQP8, CLDN9, AC006116.14, RP1-63P18.2, CTD-2331H12.5, RP11-121C6.4,
CNTF, RP4-791K14.2, OR1F1, CHD5, RBP3, RP11-173M1.5, CA10, CCL27, BARHL1, CLDN1, ZNRF2P1, MTRF1LP1, USP43, FOXD4L1, H2AZP6, RNF225, B4GALNT1, MCIDAS, TMEM61, RP11-368P15.2, DROSHA, CTAGE4, PFN1, CIMAP1D, RP11-392E22.5,
AC018892.9, NETO1, TRIP13, DKC1, ANKRD18CP, GPRC5D, S100A5, SNRPFP4, CAPSL, TSSK3, TUBB7P, AC138645.1, LHX1, ELK1, DDX27, PPME1, EPHA6, RFPL3S, TEX14BP, ENDOU, PAX2, LRGUK, RHOT1P2, CCNE1, CTAGE9,
CLPTM1L, GNAS, SLC16A6P1, RAB19, NMU, CEACAMP9, RP11-40F6.1, RP11-659G9.1, IFNLR1, RNPS1, SP5, U2AF2, RP11-22B23.1, LA16C-60H5.7, DFFBP1, RP11-403F21.4, WWC1, FOXD3, AC010132.11, GPRIN1, RP11-530A18.1, RP11-10K17.3, IMPDH1P6, CELSR3, UTP4,
RPL35AP30, DPH2, RP11-501C14.7, AC016292.3, TP53TG5, TMPRSS6, SLC66A1, DDR1, SLC6A10P, GRIN1, AKR7A3, ATP5MC1P4, SHC1, NOP2, RPL23AP10, ENTR1, LA16C-360H6.2, ALPG, CDC42BPG, CLUH, SMYD5, BSG, DDX12P, GUCA1B, RPRML,
RP11-494O16.3, WDR45B, CAPN14, CELSR2, ZDHHC18, RNF220, ADGRB1, CDK3, TRIP10, KIF2C, SSRP1, NCAPG2, DCLRE1B, ARHGEF5, RP11-496I2.5, HMSD, RSPH1, SF3A1, TP73, RP11-681L4.1, GPR156, A3GALT2, DDX51, MANEAL, KLHL17,
PHF21B, RP11-88I21.1, TGFA, SNX8, AC012358.4, ZNF474, MYBL2, CCT5, BRD9, HMCES, ANKRD34B, FAM81A, GRIN2C, RBM11, ZBED10P, CDCA8, MAFA, FANCA, PAQR6, RP13-685P2.7, DSC3, SOX15, HORMAD1, CH507-210P18.3, SHISA8,
DDN, KRT223P, BEST4, KIAA0319, ENO1, PCNA, UCN2, RP11-27I1.6, TEAD4, TCOF1, RIPPLY2, DISP3, E2F1, HESX1, TUBB8P7, PIP4K2C, MLF2, LHX3, CDK11B, TAF6, RP13-565O16.2, DNTTIP1, NELFCD, CHMP1A, FAM25EP,
NUDC, FBXL16, GNRH2, NSMF, IRAK1, ZNF602P, SLC48A1, CIZ1, BCL2L1, RP11-746P2.3, SLC35H1, BRME1, FRMD8, VWDE, RIPK4, RPL7P42, RECQL4, E2F2, ZIC2, BCL7B, CCDC86, GNL2, FECH, ZNF860, FBXO17,
DKKL1, IGSF3, PAIP1, HNF1B, CRYGN, CHRM4, ZNF384, TRAF4, GSS, DUSP5P1, TBC1D25, EXOSC10, POLR2E, AIFM1, KLF16, HLA-DOB, PA2G4, SIRT7, FAM169A, CTAGE15, RP1-228P16.1, TNFAIP2, PAQR4, PDRG1, MAPRE1
